# larval mesothoracic CCAP neuron

Organism: Drosophila melanogaster
Source: Alliance of Genome Resources curated wild-type expression

Larval neuron that expresses CCAP (Crustacean cardioactive peptide) (FBgn0039007) and bursicon (FBgn0038901), and whose soma is located in the mesothoracic neuromere. There is one of these cells per hemineuromere (Santos et al., 2007). The primary neurite extends to the midline and arborizes dorsally between the DM and VM fascicles, up to the segment borders. It then projects ventrolaterally in the contralateral neuropil and branches in a T-shape at the VL fascicle: a long posterior branch follows the VL fascicle until its posterior end and then bend medially; a shorter anterior branch follows the VL fascicle until its anterior end at the border between the subesophageal ganglion and brain, and then bends medially forming small arborizations.

Genes expressed here (2):
- CCAP (Crustacean cardioactive peptide): (third instar larval stage, in situ reporter) PMID:23914156; (P-stage, in situ reporter) PMID:23914156
- Burs (Bursicon): (prepupal stage, in situ reporter) PMID:26401953

Identifier: FBbt:00111329
Synonyms: CCAP/burs T2 neuron; CCAP/bursicon T2 neuron; larval CCAP T2 thoracic neuron
Parent terms: is a mesothoracic neuron; is a larval thoracic CCAP neuron; part of larval central nervous system
